Phenotype: upper lip
Species: Danio rerio
Database: ZFIN single-gene phenotypes, by affected structure or process
Description: Lip that covers the upper portion of the mouth.
Identifier: ZFA:0005226
Parent terms: is a lip
Aspect: zebrafish anatomy

Genes whose perturbation gives this phenotype (2):
- pdgfra (platelet-derived growth factor receptor, alpha polypeptide): (hypoplastic) gz7Tg + CRISPR1-pdgfra + CRISPR2-pdgfra ZDB-PUB-220212-8; (cleft) gz7Tg + CRISPR1-pdgfra + CRISPR2-pdgfra ZDB-PUB-220212-8
- zfp36l2 (ZFP36 like 2 zinc finger CCCH-type): (cleft) WT + MO1-zfp36l2 ZDB-PUB-240207-1
